Organism: Mus musculus
Source: TransmiR v3, ChIP-seq

Level 1: binding at a predicted promoter (1):
- mmu-mir-101c

Transcription factor: Hnrnpk (heterogeneous nuclear ribonucleoprotein K)
